Gene list: NOP56
Species: Homo sapiens
Database: Harmonizome dataset Pathway Commons Protein-Protein Interactions
Description: NOP56 ribonucleoprotein. Nop56p is a yeast nucleolar protein that is part of a complex with the nucleolar proteins Nop58p and fibrillarin. Nop56p is required for assembly of the 60S ribosomal subunit and is involved in pre-rRNA processing. The protein encoded by this gene is similar in sequence to Nop56p and is also found in the nucleolus. Multiple transcript variants encoding several different isoforms have been found for this gene, but the full-length nature of most of them has not been determined. [provided by RefSeq, Jan 2009] (NCBI Entrez Gene Database, 10528)
Link: http://www.ncbi.nlm.nih.gov/gene/10528
Set type: interacting protein
Association: protein-protein associations from low-throughput or high-throughput protein-protein interaction data
Measurement: association by data aggregation

Genes (1572):
POLR2B SLC27A2 RBBP4 CDK8 TTC7A ZNF185 PPAN SKP1 FAM120A BAZ1A EWSR1 MAPKAPK2 MRPL40 PSMA5 PABPC4 DDX20 PSMA7 NASP TJP2 TBL2 AKAP8 RPL38 MRPL43 GTPBP1 TTLL12
RPS12 PSMB6 SYNGAP1 FLNA KCTD12 PPRC1 MED7 UBC RPS18 DDX27 MRPL16 FSCN1 EIF4H ADAMTSL4 SYK LDHA RPF2 GTF3C5 GEMIN7 MSN PPP6R1 MED24 SF3A1 EHHADH EMG1
SNU13 NRIP1 IQGAP2 SNRPA1 ATP9A EP400 RMDN3 ARRB1 DDX47 CHUK PPA1 GSPT1 CTTN SMTN NKRF GSN MRPS15 EEF1G MDH2 FUS SNRPB RTCB POLR2I EXOSC6 STIP1
SPIN1 PSMA1 MRPS17 AKR7A2 PIK3C2A PML RCOR2 RAC1 ZC3H4 MYO5C SGPL1 NCSTN RPL6 IPO4 MACROH2A1 TOP2A RPL24 CDK4 WEE1 MYH9 CENPF MED21 NUMA1 MDN1 FXR2
ESR2 PTRH2 ACTR2 PSMC6 BCLAF1 RPS13 RBM3 BCAS2 MYO6 IGF2R MLF2 POLRMT DDRGK1 PARP1 COPRS ATG2B PPP1CB SRSF9 THBS1 CTSH NHP2 SRP14 BYSL UBB KDM1A
HSPA5 CLASP2 TEX10 FASTKD2 SPRR1B RPL13AP3 MACF1 SHROOM3 MRPL48 LAS1L CTSD CHCHD1 TCERG1 RCN1 ATP5F1A POP4 NOM1 DDX39B NONO PWP1 PPP2R1A RBM39 MICU1 MYBBP1A FTSJ3
NOP9 KRR1 RPL8 DDX17 ATP5PB LUC7L2 PNO1 KANK2 SOX15 MTA2 TAF9 PSMB3 C1QBP MYC NFIA UBE2M RBM4 GLYR1 SMC1A EEF1D STAG1 HJURP PCNA TF MCM2
AASS MARVELD2 INTS1 ANAPC2 TUBB2A ACTB RPL5 MRPL44 MAP4K4 PELO CCAR1 MAPK1 EFTUD2 FN1 CYCS SARS1 ELP1 ZNHIT6 HUWE1 RPS17 SCN1A CAVIN3 H2BC12L EIF4G2 MAX
BRI3BP TTC9C KRT18 EML4 VAMP8 RPL31 PPP1CA PPIG NOC3L PLEC PTGES2 RBM10 PPM1A STT3B DCD ARHGEF6 CPNE1 SEC61B RUVBL2 DHX15 PKP3 DDX50 GNB1L WDR43 PSMD13
RPN1 CTCF RPL30 ANAPC1 ARL2 SRSF11 PIP SPTLC1 RPL7 ZNF512B CCT3 RPL32 AP2B1 ARHGAP21 MRPL45 ZNF121 TUBB6 ARHGAP17 SSB BOP1 DNAJA3 RPAP2 BAIAP2L1 EXOSC4 MYH4
PTCD3 PAK5 RNPS1 ARL1 PELP1 PFN1 H1-4 MARCKS RPL35 CTNNB1 DDB1 SLC25A11 YWHAZ PFDN2 EIF4A3 RPL17 PRKCD MED6 SSR4 PRP4K MRPL24 MOV10 AP2A1 FANCD2 LSM6
RPS6 ATP5F1C CCDC137 RAD50 MYO9A VPS13D SUMO1 DDX41 PPP6C FLG2 AGO1 COPB2 NUP155 FBL VCAM1 PSMB5 RBM34 IPO9 PRMT5 TIA1 EIF3G DNAH2 CLIC1 DGKZ PIH1D1
NELFB ARCN1 NARS2 CPSF7 IKZF1 SF3B3 AGFG1 MRPL15 ZMYM2 VDAC2 PPIL1 ASF1A THUMPD1 LMNB2 TUBB3 EEF2 PPP1R12A KPNB1 MYH7B MRPS7 TOP2B IPO13 SNRPG RPS27L MSH2
ETFA LZTS2 CSNK2A1 TMEM214 TXN MED31 CGN HACL2 MYOCD SPIN3 GTF3C1 ARHGEF11 RPS16 HNRNPAB HADHA P4HA1 RBM19 SDHB HIP1 NIPSNAP1 MRPL19 H2BC17 SLC25A42 PSME3 BUD13
GSTP1 PRDX2 LGALS7B HSPD1 SNRNP70 RPL23A TTC21B ATP5PO HNRNPH1 MCM6 ZRANB2 NCOA3 SIPA1L1 EIF3B BAZ1B SLIT2 MIF ZC3H11A DNAH1 PIK3R2 RPS21 CDK2AP1 TJP1 TPR PTPN14
MRPL47 PSME4 H1-3 LDHB NUP205 MED8 KRT19 NUP93 TRIP12 SON SF3B4 EIF3C EPS15L1 SENP3 CDK19 AKAP1 DNMT1 MCCC2 MARK2 MAPKAP1 MIDEAS MRPS34 MTFMT PSMA6 TUBG1
DYRK1B POLR1E AP3B2 RRP1B SLTM MRPS2 MRM1 DAZAP1 ESF1 PPP6R3 LUC7L3 PSMC5 NUDT21 SF3B1 ILF3 HARS2 SRSF3 ACIN1 HNRNPF ATIC TOGARAM1 UBR2 EIF4A1 RAP2B TRRAP
SLC3A2 HMGB2 DAP3 ARPC3 POLR2D ATP5F1B PEG3 APOE SRP9 SPTBN2 EIF2AK4 RBM43 APRT SUB1 VMAC MRPL12 KATNAL2 DNAJC13 CBL ETV5 UBE2NL MYO18A MYL4 CLNS1A SMC3
MARS1 MED17 DPM1 POLR2G KIF2C POLR1B ACTL6A UTP3 HNRNPUL1 QKI CAVIN1 HSPA1L PURA PRPF8 PPP1R10 H3C2 POLR3C RBMX NUP214 SLC25A3 PIK3R4 ITGA5 PAICS LLPH HNRNPDL
LYPLA2 RACK1 HEATR1 RPL14 HDAC2 ZC3H15 GALK1 TUBA4A DECR1 CORO1C SEC61A1 POLR2L CTNNA1 MBNL1 CEPT1 MYO1D TUBGCP2 SNRPF FBXW8 RAN THEM6 SRSF1 POLR2E HNRNPU YLPM1
H3-4 GRB7 CHLSN EIF4ENIF1 DDX23 ALDOA SMURF2 GNAI3 CAD CPSF1 PUM1 GNB2 RPLP0 XPO5 TRUB2 HACD3 STRAP GEMIN5 TSN RTCA H2BC14 GEMIN6 PUS1 HSD17B4 DDX6
VIM RPS5 EPRS1 SMU1 HIGD1A TRA2B ZBTB9 IDH3B HBE1 NELFE RAC2 ERCC3 LARP7 TRIM25 COPG2 CDK13 PBXIP1 BLVRB SAR1B SRRM2 ARSB LSR RPL37A CDK1 EIF2A
TLN1 PIP4K2A NQO1 EEF1E1 ATP5MF H2AC4 GAR1 INPPL1 RPL35A HKDC1 MYH7 NUP153 DDX31 CNTRL GCDH GMPS CAMK2G CLPB PDCD6IP UBR4 NEK9 PABPN1 UTP14A MCM3 CDC73
MED19 MYO1B RTRAF UFL1 ALDH1B1 OBI1 KRT10 U2AF1 RPL36A SYNE1 RPL4 GUF1 TFAM NOL8 LONP1 PES1 SRI RRP15 HSD17B12 AIRE SLC25A1 RPL18A DNAJC9 HSPA8 ARHGEF7
POLR2H SFPQ RCC2 RFC5 WRAP53 MRPS35 NDUFA5 HDAC11 MED10 SQOR SRPK1 MCM4 ANKRD17 H1-10 DNAJA1 HNRNPA0 RFC4 GTF2E1 ESD ACTN1 LIMA1 BCR IGF2BP3 UTP18 PDCD6
STMN1 LSM3 SLC1A3 LAMB1 RAB11FIP5 CCDC86 KPNA2 GRB2 DIMT1 AFF4 ASB2 RPS29 ACTG2 CAPN1 CEBPZ ADD3 EIF3D EIF3L PEG10 VPS41 MAPRE1 GNL3 DYNC1H1 ASPH NSUN2
GNB1 FUBP1 NOP2 ALG3 RPL19 RPL3L HNRNPD HMGA1 HDAC1 H2AC6 NOP16 MMS19 DDX56 WDR26 CWC15 PTPN23 PSMC1 SRSF5 RPL28 ANXA2 MTREX TUFM WDR33 NUFIP1 TAF1
MRPS27 SFN CAPNS1 MED11 GOLGA2 HNRNPK LUZP2 RSL1D1 SRRM1 TNPO1 SRSF4 STK31 COPG1 ENO1 RPS14 FXR1 RPS3A RBM28 SPTAN1 RPL27A RRP12 RPL11 KRT1 ME2 DHX36
NOP10 NXF1 MED22 NDUFS3 TOMM34 RPL7A DNAJB6 SPTBN1 PRPF31 PRPF19 MAIP1 MYLK2 PAXBP1 RSRC2 GOLGA3 NOP58 PSIP1 MKI67 ACOT8 ANP32B RPS4X EPS15 GEMIN2 STAT1 RPLP1
RPL13A DNM2 PKP2 MRPS26 SQSTM1 MYO9B LYAR HDAC6 SRRT PRKDC CHTOP MYH13 FMR1 DHX9 SNRPD1 RPA1 SPATS2L TECR TOP1 MRPS31 CCT6A SPOUT1 P4HB CUL3 PLOD3
FGFBP1 PRDX6 AIMP2 EIF3I DNALI1 PDCD11 DARS1 MED13L CTPS1 ZNF281 NOC2L LYPLA1 H1-5 AP3D1 SNW1 RPS4Y1 AK2 DRG1 CCN1 GFAP PRPF3 EIF2S3 PLK1 RPL27 ASS1
TUBA3C CHTF18 UBTF NOA1 PSMA3 PROSER2 SLC25A13 RANBP1 IPO7 SDHA SRPK2 RPL36 OAT NARS1 TUBB EPPK1 CHD6 ATAD3B CSDE1 TRMT6 LRRC1 GTF2I TAGLN2 AKAP8L MRPS16
YTHDF2 DICER1 YES1 SYNCRIP HNRNPA3 RBM42 RPL3 ABLIM3 LAD1 CHM PSMC4 MRPS23 SLC7A6 LEO1 WDR74 MCM5 ABCF1 MED14 HNRNPA1 HEATR4 CDC42 HR PPIH ZNF787 CSNK1A1L
DDX51 NUP88 HADHB RRP9 PHGDH CHCHD3 ITGB1 RARS1 PYCR3 STK38 ACTR3 BRD8 PECR HSPE1 MPHOSPH10 TUBA1C TFIP11 KRT2 YWHAH HELLS MRPS9 G3BP1 MED12 RPL13 RPS11
FBXW7 RCC1 PRDX4 ARF4 RPL29 HSPA9 ARPC4 EPB41L5 BUB3 PABPC3 RPL23 TUBB1 H2AC21 CKAP4 ATP1A1 PTBP1 RCN2 ACTC1 ERH MAP3K7 TRAP1 EIF2S2 PUM3 NPM1 SCAP
CLTB PYCR1 GTF3C3 HNRNPR RPS8 PAK1IP1 WDR77 TRMT112 HNF4A SEMG2 PRPH RPL10 LARP4 NAA38 HMGB1 SRPK3 RBM22 UBE3C CAPZA1 KRT6A HCFC2 PSMD4 ITGA4 POLR2F FLNB
DDOST UPF1 EEF1A2 RPS10 ERLIN1 CDK7 ZFR RPP30 RPS9 GEMIN4 POM121 CLCF1 ATP2A2 DNTTIP2 COPS5 EIF2S1 YWHAE NAA10 SNTB2 DDX1 NTPCR PABPC1 TTF2 RNGTT RANBP2
U2SURP TRPV4 RPL26 LBR RAB35 TUBB4A MED26 CAPZB NDUFA10 SUMO2 MYH10 FLNC IPO5 KPNA4 DDX3X EPN1 NCCRP1 ANAPC5 YBX2 RIF1 RAB5C ALKBH7 HSP90AA1 CUL5 PURB
CCT4 SSR1 YWHAB MRTO4 ITSN2 UBR3 MED25 PSMC3 RBM17 SUCLG1 SMARCC1 ZNF638 CIRBP PTGES3 AFDN PINX1 AIFM1 RAVER1 HNRNPH2 SERBP1 ACOT9 RPL12 HSD17B10 YWHAG CCT7
GOLGA7 POLR3A RPS20 YARS2 PABPC5 CNP NUCLEOLIN PTCD1 TSR1 SMN2 DHX38 PSMA2 LSM14A SUMO3 SLC25A5 USP10 RPL21 NDUFA2 POLR2J DNAJB11 TFRC PFKFB3 ATP5F1D HSP90AB1 G3BP2
RPS25 YBX1 PFKL MYCBP2 GCFC2 CILK1 ARHGEF2 TUBA1A RPS24 FUBP3 CHMP4B ABT1 H4C6 HCFC1 XRN1 TARS2 RPS3 CSTF3 ACTA2 PHB2 CTNND1 PPT1 PRDX1 MED23 AP2A2
PHKA2 RPS15 IRAK1 RANGAP1 RFC2 CHMP2A ASCC3 XAB2 SRSF2 ACAD11 IARS1 AKAP9 FASN DNAJB2 EIF3H IK EBNA1BP2 NDUFA8 HHIP HDLBP USP7 AARS1 MED29 MAP3K14 DGKE
MRPS21 LYN SHOC2 ATAD2 CSNK2B S100A8 PPM1B H1-1 SUPT16H RPS27 MRPS22 H2BC13 TRMT1L U2AF2 TAF15 MAGT1 TOX4 EIF3K YWHAQ PNPLA6 URB1 PHB1 BAG2 GOLGA4 MCM7
HARS1 PCMT1 KHSRP CDC23 LRRC59 ETF1 BMS1 TRIM24 ANKFY1 CPT1A MICU2 SPINDOC GRWD1 ZCCHC10 MRPS14 MED15 ZC3H18 TCOF1 HBG1 NEBL FLOT1 NSD2 RBM47 CRKL MAP3K1
MRPS28 IGF2BP2 IFI16 PSMD3 EIF4E SDCBP DDX21 ESYT1 IQGAP3 HSPB1 LRP11 RDX ACTBL2 SMARCA4 MRPL18 FAR1 CD2AP GTF3C4 PNN MOGS MLLT1 TFPI ACSM2B PRPF6 LMNB1
PHF5A MED1 WNK4 POTEKP GANAB RPSA UBN1 NUP85 MED20 ST6GAL2 RPS2 PFKP PHIP CAND1 MED16 UTP4 PSMD12 CAMK2D NAT10 SAG POLR1F VCP SNRPC BDH1 SMC4
ZSWIM9 PIN1 TMPO RPL15 DLGAP4 EXOSC5 SLC25A12 CLTA THOC6 PCBP2 QARS WDR62 EPB41L1 RGS7 UHRF1 NUP133 GTPBP10 RBM14 NOP53 SIN3A EED DIAPH1 AGBL1 NCBP1 RPS26
MYH14 TCP1 MSH3 TMOD3 IMPDH2 SEC16A DKC1 H2AX SNRPA SREK1 HSPH1 SMARCA5 CCDC106 SF1 XRCC5 TARS1 CAPZA2 CHD1 PSMB4 KRI1 CMSS1 HNRNPA2B1 DOK6 PKM DEK
KRT16 PABPC1L UNC45A MOB1A ZNHIT3 ELL2 LRRC47 SNRNP200 ARPC2 TIAL1 NOLC1 MED27 ATP5PD CCNC WDR36 MRPL9 RPS15A ARPC5L HBA2 PPIA TSLIG3A WWOX AGPS IDH3G BSN
BOLA2 ADNP IQGAP1 NBPF8 HTATSF1 SNRPD2 KRT9 TRMT61A CLPX RPP38 PRRC2C AHCTF1 DNAJC7 S100A7 UBR5 BRIX1 LSM11 ABCB7 MCF2L ANKHD1 CWC27 RBM12B-AS1 SRPRA DHX30 PSMB1
TGS1 ACP1 PRPF4 RRBP1 SF3B5 USP39 COPA DHX16 NDUFS2 POP1 DBN1 MEMO1 TARDBP TRIM28 NMT1 UCK2 MYL6B EXOSC1 RBM15 PSPC1 CHD4 VAPA MRPS5 PSMD2 PREPL
ESYT2 GTPBP4 GTF3C2 DNTTIP1 PMVK RAD21 GFPT1 SNX3 IGF2BP1 POLD1 HNRNPC RNH1 EIF3M METTL1 VARS1 ARRB2 ZC3HAV1 DDX5 CCT8 CCT5 HSPA6 PSMD9 NME2 SYNE2 RPL10A
SF3B2 HNRNPA1L2 DIS3 VPS35 EIF3F HNRNPL CALU CFL1 LARP1 XPO1 MYO1C SDC3 PDE4D CAPRIN1 RALY PRDX3 DDX28 ESR1 DDX18 CCT2 DDX39A RIMS2 KLF6 RBM26 CNOT1
IMP3 POLE SCYL2 HNRNPH3 BMPR2 LUC7L RBM25 RUNX1 SDAD1 ACSM3 EIF4B KHDRBS1 FHOD1 RPS23 RBM12 HNRNPCL1 CDC5L LRPPRC EMD LSM7 YARS1 MYO3B EEF1A1 EIF3A PLCD3
IRS4 KARS1 GNL2 UBA52 NKTR SEC24C EEF1B2 RPS28 AP2M1 ALDH18A1 DTX3L PUF60 HBG2 ARR3 DDX42 PRKCI POLR2C TUBA8 GPATCH4 YBX3 POLR1A EDC4 NOC4L UBAP2L KCNAB1
DBR1 RFC1 CDK3 COASY RPS7 ATP2A3 GTF2B TAB1 NCAPD3 SERPINB4 AIMP1 SUGT1 RAF1 UTP6 HSPA1B JCAD CSN2 EXOSC10 MED18 SND1 VTA1 GAPDH WDR18 STAU1 SNRPD3
RANBP9 RNMT SURF6 RPL18 MRPL41 HIP1R RBMXL2 MATR3 PBRM1 KRT8 LSM2 CLTC HPSE EXOSC9 S100A9 CSE1L RB1 MACROD1 RRP1 MTHFD1 UTP23 IST1 FLG DDX52 ACTN3
MIOS HBZ DPY30 TFB2M KPNA1 EIF3E CALM1 POLR1G HNRNPUL2 PPID MED4 NAP1L1 EPB41L3 PLRG1 GCN1 HNRNPLL NDUFS1 TBC1D15 PGD IQSEC1 ATG2A GCC2 PPP1CC HP1BP3 JUP
IGHG1 FARSB H1-2 PRMT1 FIP1L1 IMMT DUS3L XRN2 GP1BB SNRPE MTDH GART CDC16 SMARCC2 RPL26L1 XPOT MRPS18B TSLIG3B GEMIN8 PSMD1 KIDINS220 PUS7 SRSF6 LSM1 COIL
RXRB ATXN2L HASPIN RPL22 CNN1 EIF4G3 SRPRB TUBB4B MYL6 SNRPB2 DNAJA2 LAMA5 GNB4 RPN2 HNRNPM MRPS12 NUP188 PCBP1 PRKRA BICD1 LACTB GNB3 MED28 MED9 KPNA6
WRNIP1 AHNAK EIF4G1 SART3 LMNA ERLIN2 TMEM109 NOP14 DLX4 IDH3A ACTN4 RPLP2 PSMA4 SART1 SIPA1L2 SMARCAL1 ATP5ME CBX3 API5 PICALM RPS19 NUP98 NACA ALYREF DDX54
RBBP7 NEFH RUVBL1 DDX3Y GSTK1 PSMC2 CHD9 MEPCE CPSF6 SRSF7 POLR1C THRAP3 TTN XRCC6 ZNF326 HEXIM1 ZCCHC3 MED30 DHCR24 ELAVL1 SMC2 SMCHD1 MAP1B NEMF TTC27
CPSF2 MAP4 ASNS LARS1 ILF2 GPKOW ATAD3A POF1B RRS1 RPL36AL TYMS SLIRP RFC3 ZFP91 MED13 SSBP1 GIGYF1 PGAM5 ARHGEF12 SNRPN MSH6 POLR2A
